# RAD23B

Organism: Homo sapiens
Source: miEAA, miRTarBase mature

microRNAs (56):
- hsa-miR-616-5p
- hsa-miR-520d-5p
- hsa-miR-3616-5p
- hsa-miR-106b-5p
- hsa-miR-16-5p
- hsa-miR-497-5p
- hsa-miR-30d-5p
- hsa-miR-3611
- hsa-miR-30a-5p
- hsa-miR-524-5p
- hsa-miR-30e-5p
- hsa-miR-373-3p
- hsa-miR-361-5p
- hsa-miR-485-5p
- hsa-miR-15b-5p
- hsa-miR-373-5p
- hsa-miR-1301-3p
- hsa-miR-573
- hsa-miR-371a-5p
- hsa-miR-30c-5p
- hsa-miR-7978
- hsa-miR-30b-5p
- hsa-miR-595
- hsa-miR-195-5p
- hsa-miR-4328
- hsa-miR-372-5p
- hsa-miR-106a-5p
- hsa-miR-342-3p
- hsa-let-7g-3p
- hsa-miR-371b-5p
- hsa-miR-424-5p
- hsa-miR-4762-5p
- hsa-miR-4795-5p
- hsa-miR-513c-5p
- hsa-miR-197-3p
- hsa-let-7a-2-3p
- hsa-miR-494-3p
- hsa-miR-15a-5p
- hsa-miR-3144-3p
- hsa-miR-6793-3p
- hsa-miR-2052
- hsa-miR-92a-3p
- hsa-miR-96-3p
- hsa-miR-3074-3p
- hsa-miR-6838-5p
- hsa-let-7c-3p
- hsa-miR-493-5p
- hsa-miR-2115-3p
- hsa-miR-155-5p
- hsa-miR-514b-5p
- hsa-miR-7843-3p
- hsa-miR-3650
- hsa-miR-1182
- hsa-miR-510-3p
- hsa-miR-127-5p
- hsa-miR-3154
